Transcription factor: Mybl1 (Myb proto-oncogene like 1) (part 2 of 2)
Species: Mus musculus
Database: UniBind robust binding sites
Method: ChIP-seq peaks with a well-placed motif match, within 1000 bases of a transcription start site; from most of the collection's experiments

Genes with a site, most supported first, continued:
Sdccag8, Cep170, Gm26801, Catspere1, Catspere2, Tfb2m, Cnst, ENSMUSG00000073486, H3f3a, H3f3aos, Sde2, Nvl, Cnih4, Srp9, Gm37712, 1700112H15Rik, Lpgat1, Traf5, Gm26879, Mthfd1l, Rmnd1, Dcph1, 4930567K20Rik, Shprh, Fbxo30,
ENSMUSG00000097007, Mtfr2, ENSMUSG00000037535, Tspyl1, ENSMUSG00000038491, Fig4, Ak9, Snx3, Bend3, Cep85l, Gm47641, Mcm9, Fam184a, Tbc1d32, Septin10, Sowahc, Mcu, ENSMUSG00000071280, Supv3l1, 4930507D05Rik, Srgn, Slc25a16, ENSMUSG00000088674, Ctnna3, Jmjd1c,
Rtkn2, Rhobtb1, Cisd1, ENSMUSG00000112126, Gnaz, Specc1l, Cabin1, Ddt, Derl3, Slx9, Shc2, Gm47163, Tpgs1, Arid3a, Wdr18, Tmem259, Sbno2, Cbarp, Cirbp, Atp8b3, Mknk2, Sf3a2, Plekhj1, Sppl2b, Lsm7,
Gadd45b, Slc39a3, Pias4, Apba3, Mrpl54, Mfsd12, Fzr1, Gna15, Timp3, ENSMUSG00000054027, 4930555G07Rik, Gm47344, Ube2n, Gm47671, Btg1, Gm34297, Poc1b, Gm48768, Rlig1, Mgat4c, Ppfia2, ENSMUSG00000111968, Gm31267, Kcnmb4, Kcnmb4os2,
4930423D24Rik, Gm48903, 1700025F24Rik, 1700006J14Rik, Gm35865, Gm48804, ENSMUSG00000112208, B4galnt1, Pan2, Coq10a, Pa2g4, Suox, Cdk2, Limk2, 4921536K21Rik, Dusp18, Tbc1d10a, Ascc2, Thoc5, Rhbdd3, Ewsr1, Znrf3, Urgcp, Ube2d-ps, ENSMUSG00000079988,
Ikzf1, ENSMUSG00000085652, Fignl1, Pno1, Dnaaf10, Sertad2, Vps54, Otx1, Zrsr1, Ahsa2, 1700030C12Rik, Gm47279, Bcl11a, Pnpt1, ENSMUSG00000086725, Ccdc88a, Acyp2, Asb3, Erlec1, Snrnp25, Sh3pxd2b, Nudcd2, Hmmr, Pttg1, Pwwp2a,
Med7, ENSMUSG00000082250, Mgat1, Rufy1, Zfp879, Skp1, 9530068E07Rik, Uqcrq, Rad50, Slc22a21, Acsl6, Zfp39, ENSMUSG00000086063, Flcn, ENSMUSG00000087249, Rai1, Tom1l2, Drc3, Ndel1, Borcs6, ENSMUSG00000072809, Eif5a, Ybx2, Ctdnep1, Elp5,
ENSMUSG00000105100, Gabarap, Dvl2, Dlg4, Pfn1, 9230020A06Rik, Txndc17, 4933427D14Rik, Gm57849, Cluh, Pafah1b1, Mir22hg, Git1, Phf12, Ift20, Tnfaip1, Tmem97, ENSMUSG00000084969, Tefm, Cct6b, Zfp830, Myo19, Pigw, Znhit3, Cltc,
Trim37, Gm11491, Rad51c, Tex14, Hsf5, Srsf1, Gm11508, Scpep1, Cox11, Stxbp4, B4galnt2, Hoxb5, Pnpo, Mrpl10, Lrrc46, Npepps, Gm11592, Mrpl45, Socs7, Arhgap23, Cisd3, Psmb3, Cwc25, Plxdc1, Cdk12,
Zpbp2, Med24, Rara, P3h4, Dhx58, Naglu, Rpl27, Dhx8, Slc25a39, Eftud2, Dnaaf19, Rprml, Sppl2c, Efcab3, Marchf10, Map3k3, Limd2, Ddx42, Ccdc47, Tex2, 1810010H24Rik, Cep112, Vcf1, Rpl38, Nherf1,
Jpt1, Grb2, Recql5, Sap30bp, Wbp2, Rps11-ps2, Snhg16, Snord1c, Snhg20, ENSMUSG00000088529, Mir6516, Sec14l1, Tnrc6c, Rbfox3, Eif4a3, Nploc4, Mcrip1, Mafg, Csnk1d, Wdr45b, Dtnb, ENSMUSG00000073233, Gm32828, ENSMUSG00000112694, Rhob,
Pum2, Rad51ap2, Gm48311, Lratd1, E2f6, ENSMUSG00000112994, Myt1l, Slc26a3, Nampt, Gm33340, Foxg1, ENSMUSG00000113531, Mgat2, Rpl36al, Gm46355, ENSMUSG00000113707, Psma3, Timm9, 2700049A03Rik, Rtn1, Prkch, Ppp2r5e, Mir5101, Tex21, Fntb,
Churc1, Pals1, ENSMUSG00000112421, Smoc1, Numb, Fam161b, Coq6, Isca2, Npc2, Ylpm1, Zc2hc1c, Ttll5, Erg28, Snw1, 4930473H19Rik, Dio2, Gm26512, Gtf2a1, Efcab11, Tdp1, Psmc1, Calm1, Gm40557, Ccdc88c, Catsperb,
Tc2n, Otub2, Ddx24, Syne3, 4933406K04Rik, Wars1, Wdr25, Ppp2r5c, Wdr20, Tecpr2, Cinp, Traf3, Siva1, Akt1, Btbd6, Tedc1, Gm48681, Net1, 1700016G22Rik, Dip2c, Mtr, Heatr1, Lgals8, Gm48544, Cdk13,
Nme8, Gpr141b, H2bc22, H2ac22, ENSMUSG00000106281, H2ac1, ENSMUSG00000105874, Dcdc2a, Hdgfl1, 4921520N01Rik, Dusp22, Gm47709, Gm47316, Gm9979, Pak1ip1, A730081D07Rik, Smim13, Fam8a1, E030046B03Rik, Gm5790, Iars1, ENSMUSG00000113227, ENSMUSG00000091383, ENSMUSG00000106200, Secisbp2,
Zfp346, B230219D22Rik, ENSMUSG00000102282, Prxl2c, Gm40983, Gm26639, Gm17039, Gm28044, Zfp953, Zfp748, 9430065F17Rik, Krabd5, 4930525G20Rik, Srd5a1, Nsun2, Ndufs6, Mrpl36, Arsk, Skic3, Slf1, 2210408I21Rik, Lysmd3, Gm34585, Tmem167, Xrcc4,
ENSMUSG00000082488, Zfyve16, Spz1, Poc5, ENSMUSG00000113379, Serf1, ENSMUSG00000097022, Rad17, ENSMUSG00000052293, ENSMUSG00000078941, Slc30a5, Depdc1b, ENSMUSG00000090358, Plk2, Plpp1, Ccno, Pelo, Gm10734, Nnt, ENSMUSG00000116207, ENSMUSG00000097199, Ngly1, Oxsm, Ube2e1, Gm2237,
Saysd1, Kcnk5, Ecd, Fam149b, Anxa7, Ppp3cb, 1810062O18Rik, Samd8, Lrmda, Dennd6a, Arf4, ENSMUSG00000090861, Hesx1, Il17rd, Il17rb, Chdh, Pbrm1, Gnl3, Dnah1, Gm49217, Ercc6, Grid1, Dydc1, Styx, Ddhd1,
Mir5131, Cgrrf1, ENSMUSG00000061510, Mapk1ip1l, ENSMUSG00000114977, ENSMUSG00000021846, 4933429O19Rik, Naa30, Rnase10, Supt16, ENSMUSG00000097533, Tox4, Rab2b, Dad1, Homez, Dhrs4, Fitm1, Gm15932, Cpap, Mphosph8, Btf3-ps18, Il17d, Xpo4, Micu2, ENSMUSG00000097303,
Mipep, Mipepos, Sacs, Trim13, Wdfy2, Mir8098, Fdft1, Mtmr9, Pinx1, Extl3, Gm48433, Trim35, 1700001G11Rik, Dpysl2, Gm5464, Dock5, Ppp3cc, Reep4, Fhip2b, Gm4251, Rcbtb2, Rb1, Sucla2, Lrrc63, Lcp1,
Wbp4, Elf1, Gm9748, Pcdh8, Diaph3, ENSMUSG00000115479, Gm33450, Bora, Mzt1, Pibf1, Dis3, ENSMUSG00000088971, Mycbp2, Rbm26, Spry2, Gpr180, Gm49031, Ubac2, ENSMUSG00000102112, Tm9sf2, ENSMUSG00000085615, Fbxo4, Rpl37, Ttc33, ENSMUSG00000087532,
Lifr, Wdr70, Gm49106, Gm49107, Npr3, Gm49187, Cox6c, Spag1, Gm34529, Gm49313, ENSMUSG00000115070, Rims2, Lrp12, 9330182O14Rik, Eif3e, Ebag9, Rad21, Gm48926, Gm9920, Gm36677, ENSMUSG00000097493, Asap1, Kcnq3, Gm27242, Khdrbs3,
Kcnk9, Chrac1, Top1mt, Gfus, Zfp707, ENSMUSG00000116120, Ccdc166, Mapk15, Scrib, Exosc4, Cyc1, Hgh1, Mroh1, Dgat1, Commd5, Triobp, H1f0, Gm49544, Pla2g6, Tomm22, Josd1, Gtpbp1, Cbx6, Npcd, Rpl3,
ENSMUSG00000105167, Atf4, Rps19bp1, Aco2, Phf5a, Srebf2, Cenpm, Ndufa6, Arfgap3, Pacsin2, Ribc2, Smc1b, Atxn10, Ppara, Gtse1, Creld2, Alg12, ENSMUSG00000116231, Ccnt1, Spmip11, Gm34152, Prkag1, Lmbr1l, Fam186b, Fam186a,
Gm21917, Atf1, Tmt1a, Pou6f1, Gm49492, Dazap2, ENSMUSG00000097093, Sp1, Pcbp2, Atp5mc2, Zfp597, Trap1, Ubald1, Clec16a, Mrtfb, Mpv17l, Pdxdc1, Abcc1, ENSMUSG00000116936, Dgcr8, Tbx1, Septin5, Gm49601, Yeats2, Ece2,
Psmd2, Ehhadh, Senp2, Igf2bp2, Gm49757, Gm49756, Rnf168, Fam162a, Mix23, Eaf2, Golgb1, Gm49599, Lrrc58, Cfap44, 4930404A05Rik, Zbtb11, Trmt10c, Senp7, Chmp2b, ENSMUSG00000092599, ENSMUSG00000045178, Usp25, Gabpa, Atp5pf, Gm32865,
Hemk2, Usp16, Sod1, Gm15966, A930006K02Rik, Gm49626, Gm49625, Son, Itsn1, Cryzl1, Gm49725, Gm10232, Scaf8, Gm21926, Snx9, Dynlt1f, Sft2d1, 4930506C21Rik, Gm49987, 6530411M01Rik, ENSMUSG00000099384, Airn, Sod2, ENSMUSG00000095446, Ermard,
Dynlt2a1, Dynlt2a2, Zfp51, Gm49691, ENSMUSG00000049202, Zfp944, Zfp758, Elob, Ube2i, Arhgdig, Luc7l, Neurl1b, Dusp1, Gm17382, Ggnbp1, Bak1, Uqcc2, Gm10505, Tcp11, Gm50238, Rpl10a, Gm49889, Srpk1, Slc26a8, Zfand3,
Gm50019, ENSMUSG00000089622, Slc37a1, ENSMUSG00000118295, Sik1, Gm50000, Brd4, Gm26549, Wiz, ENSMUSG00000084600, Zfp81, Zfp414, Daxx, BC051226, Zbtb22, Slc39a7, Rxrb, Gm20427, Brd2, Msh5, Csnk2b, Gpank1, Prrc2a, Gm17705, Cchcr1,
Tcf19, Mdc1, Gnl1, Prr3, Trim39, Polr1has, Polr1h, Zfp57, Crisp2, Gm25135, Cdc5l, B230354K17Rik, Aars2, Hsp90ab1, Capn11, Ttbk1, Ccnd3, Plin3, Ptprs, Safb2, Safb, Catsperd, Alkbh7, Gpr108, Fbxl17,
Fer, A930002H24Rik, Tmem232, Ankrd12, Ndufv2, Ddx11, 1700016K05Rik, Arhgap28, Dlgap1, Gm9320, Myl12a, Gm49909, Lpin2, Spast, Fam98a, Strn, Cebpz, Ndufaf7, Prkd3, ENSMUSG00000117415, Cdkl4, Zfp36l2, Prkce, Socs5, Gm15978,
Gtf2a1l, Mettl4, 2700099C18Rik, Mtpap, Zfp438, Epc1, Mir1893, Gm28529, 4921524L21Rik, Wac, ENSMUSG00000117505, Ccny, Thoc1, Snrpd1, Mib1, Ttc39c, Gm50063, Gm50084, Rnf125, Gm7758, Gm50049, Zfp35, Slc25a46, Polr2d, Gm26533,
Map3k2, Gypc, Wdr36, Gm50265, Pkd2l2, Fam13b, Prob1, Pura, Gm26672, Dele1, 1700086O06Rik, Rnf14, Gm23205, Yipf5, ENSMUSG00000117742, Fem1c, Tmed7, Eif1a, Cdo1, Ap3s1, Atg12, Gykl1, Sncaip, Csnk1g3, Phax,
Aldh7a1, Pcyox1l, Txnl1, Wdr7, Pmaip1, ENSMUSG00000117737, ENSMUSG00000117750, Afg3l2, Prelid3a, ENSMUSG00000110211, Tcf4, 4930503L19Rik, Stard6, Poli, Smad4, Gm10532, Pias2, Ark2n, ENSMUSG00000056682, Haus1, 4930445N18Rik, Timm21, Fbxo15, Rttn, Mir6359,
Kmt5b, Kdm2a, Ccs, Ccdc87, Brms1, Sf3b2, Gm50203, Tsga10ip, Ovol1, ENSMUSG00000117861, Arl2, Prdx5, Trmt112, Gpr137, Bad, Stip1, Cox8a, Atl3, Wdr74, Tmem179b, Hnrnpul2, Ttc9c, Mta2, ENSMUSG00000114220, Fads1,
Tle4, Klf9, Vldlr, Cdc37l1, Insl6, Sgms1os1, Pank1, ENSMUSG00000093373, Gm47735, Btaf1, Rbp4, Tbc1d12, Aldh18a1, Gm27042, Tm9sf3, Loxl4, 4933403J19Rik, Npm3, Gm15491, Oga, Gm50196, Nolc1, Pitx3, Nt5c2, Mxi1,
Dusp5, Gm50394, Vti1a, Tdrd1, Fhip2a, B230217O12Rik, Eno4, Pdzd8, Rab11fip2, ENSMUSG00000091378, Eif3a, Fam107b, Bend7, ENSMUSG00000103542, Trdmt1, Armc3, Msrb2, Tubb4b, Tmem141, Nacc2, Sec16a, 0610009E02Rik, Med22, Rpl7a, Gm23969,
Ralgds, Gle1, Dync2i2, Zdhhc12, Tbc1d13, ENSMUSG00000100747, Nup188, Dolk, Ier5l, Fibcd1, Bbln, Slc25a25, Garnl3, Rabepk, Ttll11, ENSMUSG00000083722, Acvr2a, Epc2, Wdsub1, Marchf7, Ppig, Phospho2, Cfap210, Dcaf17, Mettl8,
Cybrd1, Gm13746, Map3k20, Chn1, Hnrnpa3, Gm24574, Agps, Prkra, Gm13943, Prdx6b, ENSMUSG00000084107, Ssrp1, P2rx3, ENSMUSG00000082908, Kbtbd4, Ndufs3, Acp2, ENSMUSG00000086206, Phf21a, Slc35c1, Alkbh3, ENSMUSG00000075020, ENSMUSG00000084906, Gm13905, Apip,
Pdhx, Hipk3, Ccdc34, Lpcat4, Nop10, Emc4, Fmn1, Scg5, Arhgap11a, Tmco5a, Srp14, Knstrn, Mapkbp1, Gm28042, ENSMUSG00000087458, Jmjd7, Mapda, Lcmt2, Serf2, Snrnp200, 1810024B03Rik, Bcl2l11, Anapc1, Gm10762, Ckap2l,
Gm14023, Stk35, Ubox5, Fastkd5, Adissp, ENSMUSG00000087405, Spef1, Rnf24, Tmem230, Pcna, ENSMUSG00000087377, Gpcpd1, Shld1, Tmx4, Mkks, Slx4ip, Gm56450, Macrod2, Kif16bos, Dstn, Ovol2, ENSMUSG00000084837, Kat14, Pet117, Ralgapa2,
Entpd6, Ninl, Tbc1d20, Sox12, Mcts2, Dusp15, Ttll9, Tm9sf4, Asxl1, 2500004C02Rik, Cbfa2t2, Eif6, Gm16098, Aar2, Dlgap4, 4930405A21Rik, Dsn1, Top1, Gm11451, Gtsf1l, Jph2, Oser1, ENSMUSG00000099632, Pkig, Stk4,
Dnttip1, Wfdc3, Slc12a5, Cse1l, Cebpb, Bcas1, 1700028P15Rik, Zbp1, Pmepa1, Pmepa1os, Gnasas1, ENSMUSG00000098342, ENSMUSG00000098535, Phactr3, Lsm14b, Osbpl2, Tcfl5, Mir124a-3, ENSMUSG00000098051, Zfp512b, Sox18, Pcmtd2, Tpd52, 4930539M17Rik, Zbtb10,
Ca2, Gm37468, Ythdf3, Mtfr1, Gm38505, Bbs7, Trpc3, Afg2a, Nudt6, Spry1, Gm42922, Pgrmc2, Jade1, Noct, Naa15, Maml3, Cog6, Rfxap, Ccna1, 4931419H13Rik, Gm8177, Tsc22d2, AU022133, Slc33a1, Gmps,
Tiparp, 4931440P22Rik, Lekr1, Mfsd1, Map9, Rbm46, Dclk2, Hdgf, Mrpl24, Naxe, Ssr2, Ash1l, Dap3, Jtb, Snapin, ENSMUSG00000085956, Prune1, Mindy1, Gm5070, Rprd2, Ciart, Bola1, H2ac21, H2ac20, Gm15444,
ENSMUSG00000106431, Notch2, Hmgcs2, ENSMUSG00000080832, 4930406D18Rik, Rsbn1, ENSMUSG00000105659, Slc16a1, Lrif1, Sort1, Gm12523, Celsr2, Cfap276, Elapor1, Gm43097, Prpf38b, Slc35a3, Ptbp2, Arhgap29, Gclm, Usp53, Snora24, ENSMUSG00000104960, Alpk1, Pla2g12a,
Slc9b1, Dnajb14, Lamtor3, Gm43689, Stpg2, 2410004B18Rik, Syde2, Spata1, Gng5, ENSMUSG00000106023, Ifi44, ENSMUSG00000105698, Fubp1, Dnajb4, Usp33, Gm43857, St6galnac3, Negr1, ENSMUSG00000085084, Depdc1a, Plag1, Chchd7, Penk, ENSMUSG00000085996, ENSMUSG00000085558,
Dpy19l4, Gem, ENSMUSG00000085027, Otud6b, ENSMUSG00000086257, Pnrc1, Akirin2, Cfap206, Tzmp1, Aptx, Kif24, Nudt2, Fam219a, Dnai1, Spata31g1, Fancg, ENSMUSG00000086211, Zbtb5, 1700055D18Rik, Ccdc180, Trmo, Trim14, Gm16731, Gabbr2, Fsd1l,
Rad23b, Actl7b, Atp6v1g1, Cdk5rap2, Rasef, ENSMUSG00000085034, Kdm4c, ENSMUSG00000085482, Psip1, Bnc2, Klhl9, Gm26566, Tusc1, ENSMUSG00000095856, Jun, Tm2d1, ENSMUSG00000088548, Ak4, Mier1, Dnai4, Ndc1, Txndc12, Btf3l4, Cdkn2c, Agbl4,
Stil, Dmbx1, Rad54l, ENSMUSG00000028700, ENSMUSG00000028698, Prdx1, Mutyh, Toe1, Kif2c, Tmem53, Armh1, Rnf220, Atp6v0b, Ybx1, Scmh1, Nfyc, Gnl2, Tekt2, ENSMUSG00000087459, Iqcc, Kpna6, Tmem39b, Khdrbs1, Ptp4a2, Pef1,
Zcchc17, Snrnp40, Gm42321, Stx12, Gm13033, Ahdc1, Gpatch3, Hmgn2, Man1c1, Maco1, Clic4, Usp48, Kif17, Mul1, Rcc2, ENSMUSG00000048406, Dnajc16, ENSMUSG00000082334, Gm13135, Zfp933, ENSMUSG00000078494, Agtrap, Mad2l2, Klhl21, Gm9768,
Zbtb48, Kcnab2, Nphp4, Lrrc47, Pank4, Cfap74, Cdk11b, Gm16023, Mrpl20, Ube2j2, Cdk6, Krit1, Ankib1, Adam22, Rundc3b, Elapor2, Gm15734, Gm6455, ENSMUSG00000104638, Rsbn1l, A630072M18Rik, Reln, Orc5, 6030443J06Rik, Gm43566,
ENSMUSG00000086697, Gm55896, Nub1, Insig1, Gm26608, Ube3c, Gpn1, ENSMUSG00000107142, Yes1, ENSMUSG00000107277, Depdc5, Slbp, ENSMUSG00000106834, Tmem129, Tacc3, Fgfr3, ENSMUSG00000106896, Nicol1, Rnf4, Adra2c, E130018O15Rik, Hmx1, Tbc1d14, Mrfap1, Man2b2,
Nsg1, Nkx3-2, Gm7854, Prom1, ENSMUSG00000072962, Lap3, Gm43366, Kcnip4, Slc34a2, ENSMUSG00000090642, 4933402J10Rik, Wdr19, Ube2k, N4bp2, ENSMUSG00000106978, ENSMUSG00000107125, Nsun7, Slc30a9, Fryl, ENSMUSG00000086234, Pdcl2, 4930432L08Rik, Aasdh, ENSMUSG00000106282, G3bp2,
Sdad1, Shroom3, 2010109A12Rik, Ccni, Mrpl1, Vamp9, Coq2, ENSMUSG00000104684, Gm43818, Zfp326, ENSMUSG00000105531, Gm42916, Gm17937, Ddx51, Noc4l, Gm43676, 2900026A02Rik, 1700069L16Rik, Git2, ENSMUSG00000096243, ENSMUSG00000094377, Rplp0, Suds3, ENSMUSG00000086047, Drc10,
Tpcn1, Hectd4, Trafd1, Gm42020, Naa25, Atxn2, Sh2b3, Setd1b, Gm49027, Zcchc8, Kntc1, Rsrc2, Hip1r, Arl6ip4, Pitpnm2, Dhx37, Gm43752, Ran, Psph, Cct6a, Crcp, Asl, Tmem248, Gm6598, Gm28616,
Lat2, Wbscr25, Polr2j, Lrwd1, Alkbh4, Prkrip1, Ift22, Fis1, Plod3, Znhit1, Zcwpw1, Psmg3, Gm26938, Mad1l1, Ttyh3, Amz1, Gna12, Actb, Zdhhc4, ENSMUSG00000089889, Nptx2, Trrap, Lnx2, Polr1d, Ubl3,
ENSMUSG00000106899, ENSMUSG00000084513, Uspl1, Mm2pr, Gm42558, Gm42557, N4bp2l2, Pds5b, Gm42642, Pon2, Sem1, C1galt1, Tmem106b, D830026I12Rik, St7, ENSMUSG00000098525, ENSMUSG00000098567, ENSMUSG00000098874, Lsm8, ENSMUSG00000106874, Iqub, Ndufa5, Asb15, Hyal6, Ube2h,
1700095J07Rik, Mkln1, Mkln1os, Chchd3, Cnot4, Fmc1, Kdm7a, Gm49041, Braf, Ssbp1, Prss59, Gm6352, Cul1, ENSMUSG00000052241, Zfp398, Zfp282, Zfp777, ENSMUSG00000092928, Cycs, 5430402O13Rik, Hoxa5, Creb5, Mturn, Gm28402, Ggct,
Tigd2, Ccser1, ENSMUSG00000097924, Immt, Gm44771, Polr1a, Ptcd3, Atoh8, 0610030E20Rik, Rnf181, Vamp5, Mat2a, Particl, Eva1a, Mrpl53, ENSMUSG00000087578, Wbp1, Mthfd2, Gm43890, Gm5878, Rab11fip5, 4930553P18Rik, C87436, Isy1, Gm5577,
Rpn1, Abtb1, Gm15612, Podxl2, 4933427D06Rik, Tmem43, Chchd4, 4930590J08Rik, 4930595L18Rik, Ppp4r2, Pdzrn3, Rad18, Thumpd3, Gm43868, Setd5, Gt(ROSA)26Sor, Vhl, Tsen2, Efcab12, Plxnd1, Bms1, Ankrd26, Pex5, Lrrc23, Spsb2,
Nrip2, Gm15862, ENSMUSG00000107946, Smim10l1, Kap, 4933406J09Rik, Gm6728, Aebp2, Gm44013, C2cd5, Tuba3b, 1700034J05Rik, ENSMUSG00000095288, Gm43908, Dennd5b, Amn1, Ppp6r1, Gm44878, Kmt5c, Zfp787, Gm45841, Gm36371, Zfp78, Gm3836, Zscan18,
Zfp329, Zfp128, Chmp2a, Ube2m, Slc8a2, Arhgap35, ENSMUSG00000086533, Dmwd, Zfp296, Apoc1, Pvr, ENSMUSG00000090075, Smg9, Pou2f2, Dedd2, ENSMUSG00000108523, Lipe, 4732471J01Rik, Ccdc97, Snrpa, Actmap, Itpkc, Sertad1, Akt2, Map3k10,
Zfp850, Supt5, Paf1, Med29, 1700028B04Rik, Map4k1, Eif3k, Catsperg1, Proser3, Hspb6, Mir9769, Lin37, Kmt2b, Mir3569, Scgb2b23-ps, ENSMUSG00000085312, Kctd15, Ankrd27, Zfp536, Plekhf1, ENSMUSG00000094848, Gm28453, Siglecl2, Siglecl1, Zfp819,
Vrk3, Zfp473, Cpt1c, Scaf1, Snrnp70, Kcna7, Grin2d, E2f8, Gm2788, Nav2, Herc2, Gm34121, Nsmce3, Tjp1, Chsy1, Ttc23, Gm16158, Chaserr, Slco3a1, Ttll13, Zscan2, Wdr73, Gm16171, Zfp592, Gm44899,
Gm44967, Pde8a, Mex3b, ENSMUSG00000109383, Mesd, Gm49493, Abhd17c, ENSMUSG00000097016, Ccdc83, Dlg2, Pcf11, Emsy, Xrra1, Spcs2, Rnf169, Pold3, Anapc15, Pgap2, Nup98, Rrm1, Or51v15-ps1, Cavin3, Gm45667, Tmem9b, 4930431P19Rik,
Snord14a, Rps13, Gm44777, Rexo5, Eri2, 4930505K13Rik, Eef2k, ENSMUSG00000053081, Usp31, Ubfd1, Ears2, Plk1, ENSMUSG00000086942, Arhgap17, Zkscan2, Kdm8, Katnip, Gtf3c1, Zfp689, B130055M24Rik, Prr14, Phkg2, Gm28198, Orai3, Prss36,
Tial1, Gm32816, Gm45121, Sec23ip, Gm44672, Wdr11, Edrf1, Dhx32, Fank1, D7Ertd443e, Nps, Mki67, Msx3, Syce1, Sigirr, Ptdss2, Hras, Lrrc56, Phrf1, Taldo1, Tollip, Tssc4, Cars1, ENSMUSG00000086828, Gm7389,
Efnb2, ENSMUSG00000040467, Abhd13, Lig4, Rasa3, ENSMUSG00000083218, ENSMUSG00000098476, Defb35, Atp7b, Alg11, Ckap2, Kat6a, Brf2, Ppp2cb, ENSMUSG00000110015, AI429214, ENSMUSG00000109668, Pcm1, Ccdc110, ENSMUSG00000109944, Gm45554, Spata4, ENSMUSG00000089708, Hpgd, Hdnr,
Sap30, Clcn3, ENSMUSG00000045746, Lzts1, Atp13a1, Zfp866, Lpar2, Slc25a42, Armc6, Sugp2, ENSMUSG00000110052, Fkbp8, Kxd1, Ssbp4, Jund, ENSMUSG00000080058, Myo9b, Haus8, Insl3, Ap1m1, Slc35e1, ENSMUSG00000097000, Large1, Tom1, Gm45822,
Nr3c2, ENSMUSG00000074235, Lsm6, Anapc10, Abce1, Smarca5, Elmod2, Scoc, Prkaca, Dcaf15, Yju2b, Prdx2, Rnaseh2a, Thsd8, ENSMUSG00000098534, Cbln1, Gm2694, ENSMUSG00000098086, Cyld, Nudt21, Ogfod1, Herpud1, Gm15890, Psme3ip1, Rspry1,
Polr2c, Kifc3, Setd6, Cmtm2a, Gm45711, Cmtm1, Cmtm2b, ENSMUSG00000078953, Dync1li2, ENSMUSG00000110630, E2f4, Tmem208, Fbxl9, Atp6v0d1, ENSMUSG00000104168, Ctcf, Agrp, Gm5914, Cenpt, Dpep3, Pla2g15, Vps4a, Gm16208, Terf2, Mir7075,
Pdpr, Adat1, Mon1b, Syce1l, Gan, Dnaaf1, Hsdl1, Taf1c, Meak7, Cotl1, Map1lc3b, Piezo1, Chmp1a, Spata33, Pgbd5, Map3k21, Gm10722, Gm10720, Gm10717, Cep126, Fam76b, Endod1, Bkgd, Taf1d, Zfp317,
Zfp560, ENSMUSG00000110910, Fbxl12os, Gm48069, Fbxl12, Ubl5, Mir1900, Gm47079, Raver1, ENSMUSG00000086016, ENSMUSG00000111497, Yipf2, Timm29, Elof1, ENSMUSG00000111856, Pigyl, Matcap2, Rp9, Bbs9, Acad8, Thyn1, Adamts8, Rpusd4, Sir2l1, Ddx25,
Pus3, Chek1, Stt3a, Gm26787, Fez1, Ccdc15, Msantd2, Siae, Spa17, Gm48129, Arcn1, Bud13, 4930448E22Rik, Gm5617, Rbm7, Sdhd, Timm8b, Acat1, ENSMUSG00000110867, Ireb2, Nrg4, Tmem266, ENSMUSG00000110989, Tspan3, Cox5a,
Arih1, ENSMUSG00000095956, Glce, Mir5133, Fem1b, Dis3l, ENSMUSG00000095892, Pdcd7, Mtfmt, Pif1, Oaz2, Zfp609, Pclaf, Ciao2a, M5C1000I18Rik, C2cd4b, Fam81a, Ccnb2, Rnf111, Polr2m, Tcf12, Tex9, Gm27211, Gclc, Fbxo9,
Cilk1, ENSMUSG00000087052, Eef1a1, Phip, Lca5, 4930554C24Rik, Gm48831, Dop1a, Rwdd2a, Pgm3, Syncrip, Mir184, ENSMUSG00000098727, Dipk2a, Pls1, Atp1b3, Mrps22, Cep63, Anapc13, Dusp7, Abhd14b, Abhd14a, Sema3f, Camkv, Gm37974,
4921523L03Rik, Nicn1, Rhoa, Tcta, Qars1, Qrich1, ENSMUSG00000025646, Prss44, Lrrfip2, AU023762, Osbpl10, Azi2, Nktr, Higd1a, ENSMUSG00000111079, 1700048O20Rik, Gm49343, Gm35454, Gm9427, Flicr, Ppp1r3f, Slc35a2, Wdr13, Rbm3, Rbm3os,
Fthl17-ps3, Xk, Atp6ap2, 5730405O15Rik, Efhc2, Uxt, A230072C01Rik, Spin2e, Spin2-ps7, Spin2g, Ct47, Upf3b, Ndufa1, Rnf113a1, Rhox11-ps2, Fsip2l, Rap2c, Usp26, Pabir3, Mtm1, Spin2d, Tktl1, Plxna3, ENSMUSG00000080072, Mageb4,
Mageb6b1, Mageb18, Gm371, Las1l, Otud6a, Zmym3, Nono, Gm4779, 8030474K03Rik, Hdac8, Nexmif, Taf9b, Rps6ka6, ENSMUSG00000094864, Cldn34c1, Taf7l, Gla, Hnrnph2, Morf4l2, Pwwp3b, Tbc1d8b, Tro, Phf8, ENSMUSG00000052157, Prdx4,
Mbtps2, Map7d2, Txlng, Ofd1, Trappc2, Gm29351, ENSMUSG00000100597, ENSMUSG00000099505
